Organism: Macaca mulatta
Source: Gene Ontology annotations
Aspect: biological process
Evidence codes: IBA biological aspect of ancestor

Genes annotated directly (1):
- ACTR10 (actin related protein 10): involved in, IBA

GO term: retrograde axonal transport of mitochondrion
The directed movement of mitochondria along microtubules in axons towards the cell body and away from the presynapse.
Identifier: GO:0098958
Synonyms: retrograde axon transport of mitochondria
Parent terms: is a retrograde axonal transport; is a axonal transport of mitochondrion
